Organism: Caenorhabditis elegans
Source: GTRD 18.06
Method: at least one ChIP-seq meta-cluster of the factor in the promoter, -1000 to +100 bp from the transcription start site

Bound genes (536):
cec-7, slc-25A42, drap-1, W03G11.t1, eelo-2, phka-1, exos-9, mir-54, Y39B6A.43, C54C6.9, Y59A8B.24, F10E9.5, F59C6.15, mrps-35, drr-2, thum-1, Y71H2AM.20, R53.4, pph-4.1, taf-7.2, linc-92, gna-1, dagl-2, F44E5.4, sam-4,
F54D5.21, rps-28, ZC328.5, alg-5, spgt-1, Y24D9A.10, rbd-1, dhs-1, K08F11.7, gly-9, C53B4.3, his-60, npp-13, K12H4.5, set-16, hsp-110, C41C4.9, F38E11.9, Y71G12B.30, pole-1, algn-14, C45G9.11, iff-2, K01G5.10, R13A5.7,
ZK20.9, nhr-47, F44E7.4, F28D1.13, glel-1, F09E5.11, 21ur-13616, T07F10.3, sucl-1, bmy-1, spd-1, H28G03.2, ppcd-1, ahsa-1, kgb-1, elof-1, mrck-1, chaf-2, Y32B12B.4, col-2, C33G3.12, madf-11, lin-66, W02H5.17, K11H12.13,
cyc-2.1, cebp-2, W06H8.13, fubl-2, F44E5.14, F26G1.1, kin-29, F32D8.13, sws-1, C27C12.4, Y77E11A.7, nasp-2, cept-2, C01G10.7, bet-2, apb-1, rom-4, npp-8, R166.2, rpl-22, chst-1, C45B11.9, C55A6.10, F54D5.5, dnj-19,
Y46E12BL.2, cpf-2, zipt-9, cdc-14, F09E5.18, Y49F6B.2, xpo-7, psf-1, seip-1, spe-48, set-2, Y37A1B.333, calu-2, Y17G9B.5, W05B2.8, dld-1, Y75B8A.31, din-1, F38E11.10, T07A9.12, dpm-3, micu-3, thoc-5, F44E2.8, 21ur-6245,
ekl-4, lpd-2, eel-1, mdt-19, cfim-1, T03F7.14, F20D12.10, mppb-1, F56G4.6, hel-1, W06H8.6, ttc-4, F31F7.6, W06H8.12, phm-2, rpl-3, C27C12.1, F54C9.14, Y49F6B.8, ZK643.9, C06A1.9, ceh-39, ZK632.16, cdk-7, tub-2,
21ur-3824, mir-2, plrg-1, tpp-2, K05C4.2, F10E9.7, F10G8.12, C30C11.14, sas-4, T03F7.8, T10B5.3, Y106G6H.16, larp-1, akap-17A, dnj-28, cwf-19L1, B0511.17, vha-13, F56F3.11, W02H5.11, rps-24, C24G6.10, mzt-1, snr-2, enu-3.1,
cnx-1, mtcu-2, his-67, unc-40, pas-3, fib-1, ufd-2, czw-1, eef-1A.1, 21ur-12120, nrde-4, Y41D4A.4, idhg-1, F17E5.2, F59C6.19, C37A2.8, F59C6.18, gfm-1, pifk-1A, LLC1.120, mog-4, spcs-3, cdc-73, pak-2, C04G6.12,
spcs-2, rict-1, R53.11, F44E7.17, mff-2, hsp-60, hcp-6, his-37, F52D10.12, ndc-80, zfr-1, tre-1, ska-1, Y54E10A.10, mdt-18, R01B10.7, linc-153, Y62F5A.12, R106.8, rfc-4, Y37A1B.337, K11H12.12, F39G3.3, otub-2, cap-1,
F29A7.3, mib-1, vtip-1, tasp-1, wshc-4, rps-23, F29A7.6, C01G10.9, mfsd-13.1, F13H8.2, rps-20, spd-5, T13F2.6, F26F4.14, W09B6.4, knl-1, T23F6.3, F08B6.1, ife-4, ifet-1, dad-1, uri-1, 21ur-12468, atad-3, D2024.4,
Y24D9A.9, ftt-2, cest-5.1, F58F12.1, cnk-1, enu-3.3, sna-2, cyn-4, F57B10.17, Y43F8C.22, pqbp-1.2, sax-2, Y41D4B.4, tag-124, 21ur-3995, srh-89, pptr-2, mdt-8, gsa-1, T28F4.1, rpl-12, F54E7.10, snr-1, F59E12.14, pdhk-2,
pinn-1, ssup-72, sre-23, asd-1, jmjc-1, emb-1, wip-1, lig-4, usp-48, rtcb-1, aipl-1, exoc-7, R04D3.t3, ZK994.t2, zyg-1, hach-1, fbxb-58, Y48A6C.4, T26C11.10, cpn-3, nhr-142, M01F1.9, rps-12, M02B7.2, npp-6,
rnh-2, F44E7.9, smu-2, vig-1, W08E12.7, intk-1, Y38H8A.10, F32D8.5, ints-4, C33G3.t2, farl-11, ify-1, ZK265.10, his-4, F10E9.4, WBGene00195249, col-71, F38E9.8, rae-1, app-1, F54D8.6, C01B10.9, R53.9, VC5.2, sop-3,
ZK994.7, sco-1, ZK20.8, eor-2, cpsf-1, mir-56, ppm-1.G, lin-54, prp-19, smrd-1, T02E1.2, sec-61.G, rpn-3, san-1, enu-3.5, copz-1, his-3, supr-1, sec-61.B, R01H5.t1, C26B2.7, 21ur-8401, Y43F8B.2, cyn-10, F01D4.5,
xnd-1, mrt-2, C45G9.2, Y106G6E.7, adm-4, sqd-1, R04D3.t2, tufm-2, mlcd-1, W04C9.4, F46F2.12, unc-57, lin-45, C13G3.6, npp-7, mog-3, edc-4, eif-3.E, sluh-7, coa-3, smc-3, rpl-15, Y73B6BL.29, F30A10.9, F31F7.5,
sup-35, use-1, rpl-7A, F40F9.14, sre-1, F56F3.10, mtm-3, 21ur-14295, C02F5.10, C41C4.15, bir-1, Y22D7AL.10, cdc-48.1, rpl-37A, rps-3A, ldp-1, Y41D4A.6, ZC13.1, B0024.11, T14B4.3, C41C4.11, DY3.9, R01H5.2, Y37A1B.332, melo-2,
C01G10.10, mir-5549, C45B11.8, eif-4A3, lin-7, vps-20, W03C9.9, mex-1, let-630, C24G6.12, ced-5, npp-12, Y37A1B.336, ain-1, T23H2.3, srdf-3, Y54G11A.17, C30E1.9, Y38F2AR.16, pfd-4, C49A9.10, knl-3, mir-354, C07H6.2, F44E5.5,
nmad-1, snx-13, R12C12.8, F26F4.8, cox-6B, ska-3, sec-12, eif-3.I, trap-3, nhl-2, pqn-51, F54C9.12, K11H12.8, C55A6.1, mrpl-15, E02H1.1, F40F9.15, mrg-1, duo-3, his-68, pdi-6, dnbp-1, F20D12.12, E02D9.1, mir-55,
bag-1, F53E10.6, F32E10.10, gly-5, pdtf-1, nrde-2, gex-3, dhhc-4, K05C4.7, ufd-3, mrps-28, exos-8, ears-2, ntl-2.1, jtr-1, F23B12.10, mrpl-18, C46C2.8, pde-4, T28F2.2, mys-1, elpc-4, C26D10.4, Y34D9A.3, mir-52,
F32D8.14, txbp-3, C13G3.8, W03C9.5, W08E3.4, rab-7, B0035.3, mgrn-1, his-62, eef-1A.2, C50B6.3, F16A11.5, rpl-35A, wbp-4, ehs-1, F25E5.1, F35D11.4, hda-11, elpc-2, F52D10.7, F13A7.14, rpl-18A, C03A3.2, ttll-4, bop-1,
K10D2.5, lbp-4, F09E5.9, mir-51, F25H9.7, F44E2.9, his-61, mut-15, F47G4.13, nduc-2, set-21, F09A5.11, uncp-18, anr-58, F10E9.11, twf-2, F54E7.11, F36H1.17, 21ur-13444, sur-7, cav-2, pfd-5, pbs-3, unc-85, B0495.9,
mcm-3AP, rbbp-5, fce-2, F41D9.t3, imb-1, his-59, W02H5.2, 21ur-13751, cwc-15, tag-340, W06H8.17

Factor: ceh-31 (Homeobox protein ceh-31)
